Organism: Rattus norvegicus
Source: Rat Genome Database disease ontology annotations
Evidence codes: ISO sequence orthology

Genes annotated directly (1):
- Slc32a1 (solute carrier family 32 member 1): ISO from OMIM; ISO from ClinVar PMID:25741868

Disease: developmental and epileptic encephalopathy 114
A developmental and epileptic encephalopathy that is characterized by moderately to severely impaired intellectual development, onset of epilepsy within the first 18 months of life, and a choreiform, dystonic, or dyskinetic movement disorder and that has material basis in heterozygous mutation in the SLC32A1 gene on chromosome 20q11.
Identifier: DOID:0051086
Synonyms: DEE114
Parent terms: is a autosomal dominant disease; is a developmental and epileptic encephalopathy
